Organism: Homo sapiens
Source: CellMarker 2.0
Tissue: Brain
Condition: Glioma

Marker genes (1):
- GFAP (glial fibrillary acidic protein): experiment (PMID 33173731)

Cell type: Astrocyte, Brain, Glioma
Cell Ontology: CL:0000127
Papers: Oncogenic State and Cell Identity Combinatorially Dictate the Susceptibility of Cells within Glioma Development Hierarchy to IGF1R Targeting. Advanced science (Weinheim, Baden-Wurttemberg, Germany) 2020 (PMID 33173731)
